Regulation of RhoA activity
Homo sapiens, Harmonizome dataset PID Pathways

Link: http://public.ndexbio.org/#/network/49ece019-6195-11e5-8ac5-06603eb7f303
Set type: pathway
Association: protein-pathway associations from curated pathways
Measurement: association by literature curation

Genes (46):
ABR, AKAP13, ARAP1, ARAP3, ARHGAP35, ARHGAP4, ARHGAP5, ARHGAP6, ARHGAP8, ARHGAP9, ARHGDIA, ARHGDIB, ARHGDIG, ARHGEF1, ARHGEF10, ARHGEF10L, ARHGEF11, ARHGEF12, ARHGEF15, ARHGEF17, ARHGEF18, ARHGEF2, ARHGEF25, ARHGEF28, ARHGEF3,
ARHGEF5, BCR, CDKN1B, DEF6, DLC1, ECT2, FARP1, MCF2, MCF2L, MYO9B, NET1, NGEF, OBSCN, OPHN1, PLEKHG6, RHOA, SRGAP1, TRIO, VAV1, VAV2, VAV3
